skeletal muscle fiber adaptation
Sus scrofa, Gene Ontology annotations

Any process in which the skeletal muscle fibers change their phenotypic profiles in response to altered functional demands and a variety of signals. Muscle fibers are formed by the maturation of myotubes. They can be classed as slow, intermediate/fast or fast.

Identifier: GO:0043503
Synonyms: skeletal muscle fibre plasticity; skeletal myofiber plasticity; skeletal myofibre plasticity
Parent terms: is a cellular response to stimulus; part of skeletal muscle adaptation
Aspect: biological process
Evidence codes: IBA biological aspect of ancestor

Genes annotated directly (1):
- MYOZ3 (myozenin 3): involved in, IBA
